# thiamine diphosphokinase activity

Organism: Arabidopsis thaliana
Source: Gene Ontology annotations
Aspect: molecular function
Evidence codes: IBA biological aspect of ancestor; IDA direct assay; IEA electronic annotation

Catalysis of the reaction: ATP + thiamine = AMP + thiamine diphosphate.

Genes annotated directly (2):
- TPK1 (thiamine pyrophosphokinase1): enables, IDA PMID:17611796; IEA; IBA
- TPK2 (thiamine pyrophosphokinase 2): enables, IDA PMID:17611796; IEA; IBA

Identifier: GO:0004788
Synonyms: thiamin diphosphokinase activity; thiamin pyrophosphokinase activity; thiamine pyrophosphokinase activity
Parent terms: is a diphosphotransferase activity
